keratinocyte development
Rattus norvegicus, Gene Ontology annotations

The process whose specific outcome is the progression of a keratinocyte over time, from its formation to the mature structure.

Identifier: GO:0003334
Parent terms: is a epithelial cell development; part of keratinocyte differentiation
Child terms with annotated genes: corneocyte development (4)
Aspect: biological process
Evidence codes: IEA electronic annotation; ISO sequence orthology

Genes annotated directly (5):
- Exph5 (exophilin 5): involved in, IEA; ISO
- Ift22 (intraflagellar transport 22): involved in, ISO
- Ift27 (intraflagellar transport 27): involved in, ISO
- Kdf1 (keratinocyte differentiation factor 1): acts upstream of or within, ISO | involved in, IEA
- Plec (plectin): involved in, ISO

Genes annotated directly: acts upstream of or within, ISO (10):
Sfn, Tfap2c, Tfap2a, Krt2, Flnb, Bcl11b, Krt10, Ift74, Fosl2, Palld

Further genes annotated to more specific terms (4):
Psap Cdsn Abca12 Dnase1l2
